Organism: Rattus norvegicus (genes given as human orthologs)
Source: Harmonizome dataset MoTrPAC Rat Endurance Exercise Training
Set type: tissue sample
Association: gene-tissue sample association by differential expression of gene across tissue samples
Measurement: gene expression by RNA-seq

High expression (7):
- PGF (placental growth factor)
- CYP39A1 (cytochrome P450 family 39 subfamily A member 1)
- BPHL (biphenyl hydrolase like)
- CYP26B1 (cytochrome P450 family 26 subfamily B member 1)
- SPTBN2 (spectrin beta, non-erythrocytic 2)
- AQP11 (aquaporin 11)
- MBOAT7 (membrane bound acylglycerophosphatidylinositol O-acyltransferase MBOAT7)

Low expression (92):
- POLR2D (RNA polymerase II subunit D)
- APOH (apolipoprotein H)
- ITIH1 (inter-alpha-trypsin inhibitor heavy chain 1)
- UOX (urate oxidase (pseudogene))
- TMT1B (thiol methyltransferase 1B)
- SERPINA4 (serpin family A member 4)
- FGA (fibrinogen alpha chain)
- ACSM5 (acyl-CoA synthetase medium chain family member 5)
- RARRES2 (retinoic acid receptor responder 2)
- PCK1 (phosphoenolpyruvate carboxykinase 1)
- VTN (vitronectin)
- SMOC1 (SPARC related modular calcium binding 1)
- EN1 (engrailed homeobox 1)
- APOC2 (apolipoprotein C2)
- ASGR1 (asialoglycoprotein receptor 1)
- CYP2A6 (cytochrome P450 family 2 subfamily A member 6)
- NR1I2 (nuclear receptor subfamily 1 group I member 2)
- ANGPTL3 (angiopoietin like 3)
- APOC4 (apolipoprotein C4)
- HSD17B6 (hydroxysteroid 17-beta dehydrogenase 6)
- ADTRP (androgen dependent TFPI regulating protein)
- AGXT (alanine--glyoxylate aminotransferase)
- SLC38A4 (solute carrier family 38 member 4)
- HJV (hemojuvelin BMP co-receptor)
- GLYAT (glycine-N-acyltransferase)
- FMO1 (flavin containing dimethylaniline monoxygenase 1)
- PRODH (proline dehydrogenase 1)
- GNMT (glycine N-methyltransferase)
- BHMT2 (betaine--homocysteine S-methyltransferase 2)
- LRP3 (LDL receptor related protein 3)
- APOF (apolipoprotein F)
- SLC2A5 (solute carrier family 2 member 5)
- SLC22A7 (solute carrier family 22 member 7)
- TTR (transthyretin)
- AKR1C1 (aldo-keto reductase family 1 member C1)
- HAO1 (hydroxyacid oxidase 1)
- DMGDH (dimethylglycine dehydrogenase)
- PAH (phenylalanine hydroxylase)
- ACOX2 (acyl-CoA oxidase 2)
- CRP (C-reactive protein)
- SPP2 (secreted phosphoprotein 2)
- CLDN3 (claudin 3)
- INKA1 (inka box actin regulator 1)
- GSTA5 (glutathione S-transferase alpha 5)
- HMGCS2 (3-hydroxy-3-methylglutaryl-CoA synthase 2)
- AGXT2 (alanine--glyoxylate aminotransferase 2)
- ITIH2 (inter-alpha-trypsin inhibitor heavy chain 2)
- ALDOB (aldolase, fructose-bisphosphate B)
- GJB1 (gap junction protein beta 1)
- ARHGEF19 (Rho guanine nucleotide exchange factor 19)
- NRG1 (neuregulin 1)
- HAMP (hepcidin antimicrobial peptide)
- ABHD10 (abhydrolase domain containing 10, depalmitoylase)
- THRSP (thyroid hormone responsive)
- AKR1D1 (aldo-keto reductase family 1 member D1)
- AOX1 (aldehyde oxidase 1)
- ELN (elastin)
- FGB (fibrinogen beta chain)
- FIGNL1 (fidgetin like 1)
- SLC2A2 (solute carrier family 2 member 2)
- SLC25A47 (solute carrier family 25 member 47)
- ASPG (asparaginase)
- SERPINA6 (serpin family A member 6)
- CFHR1 (complement factor H related 1)
- SLC6A13 (solute carrier family 6 member 13)
- CETN3 (centrin 3)
- HPN (hepsin)
- GHR (growth hormone receptor)
- RGS8 (regulator of G protein signaling 8)
- PROC (protein C, inactivator of coagulation factors Va and VIIIa)
- GULOP (gulonolactone (L-) oxidase, pseudogene)
- TSSK1B (testis specific serine kinase 1B)
- HABP2 (hyaluronan binding protein 2)
- FGL1 (fibrinogen like 1)
- FGG (fibrinogen gamma chain)
- CYP8B1 (cytochrome P450 family 8 subfamily B member 1)
- NR1H4 (nuclear receptor subfamily 1 group H member 4)
- ZMIZ2 (zinc finger MIZ-type containing 2)
- APCS (amyloid P component, serum)
- PZP (PZP alpha-2-macroglobulin like)
- ASPDH (aspartate dehydrogenase domain containing)
- ARG1 (arginase 1)
- TDO2 (tryptophan 2,3-dioxygenase)
- PDCD5 (programmed cell death 5)
- AMBP (alpha-1-microglobulin/bikunin precursor)
- APOC1 (apolipoprotein C1)
- MB (myoglobin)
- WDPCP (WD repeat containing planar cell polarity effector)
- ETNK2 (ethanolamine kinase 2)
- HNF4A (hepatocyte nuclear factor 4 alpha)
- C8A (complement C8 alpha chain)
- ALDH1L1 (aldehyde dehydrogenase 1 family member L1)

Set: t30-blood-rna_female_2w
rat tissue sample identified by [tissue]_[sex]_[age in weeks] (Molecular Transducers of Physical Activity Consortium)
